Bowen-Conradi syndrome ORPHA:1270
Homo sapiens, Enrichr library Orphanet Augmented 2021

Set type: genes associated with a disease
Resource: http://www.orphadata.org/

Genes (101):
- LSM5 (LSM5 homolog, U6 small nuclear RNA and mRNA degradation associated)
- ABT1 (activator of basal transcription 1)
- TSFM (Ts translation elongation factor, mitochondrial)
- EIF3M (eukaryotic translation initiation factor 3 subunit M)
- EXOSC7 (exosome component 7)
- ADSL (adenylosuccinate lyase)
- EXOSC2 (exosome component 2)
- EXOSC3 (exosome component 3)
- SNRPG (small nuclear ribonucleoprotein polypeptide G)
- TIMCC (TIM double twin CX3C motif chaperone)
- NXT1 (nuclear transport factor 2 like export factor 1)
- MRPL9 (mitochondrial ribosomal protein L9)
- RAN (RAN, member RAS oncogene family)
- JAGN1 (jagunal vesicle mediated transporter 1)
- PDCD2 (programmed cell death 2)
- GRWD1 (glutamate rich WD repeat containing 1)
- NIFK (nucleolar protein interacting with the FHA domain of MKI67)
- PSMA5 (proteasome 20S subunit alpha 5)
- POP4 (POP4 ribonuclease P/MRP subunit)
- UQCC4 (ubiquinol-cytochrome c reductase complex assembly factor 4)
- TMEM223 (transmembrane protein 223)
- POP5 (POP5 ribonuclease P/MRP subunit)
- DDX28 (DEAD-box helicase 28)
- RPS21 (ribosomal protein S21)
- SNU13 (small nuclear ribonucleoprotein 13)
- TOMM22 (translocase of outer mitochondrial membrane 22)
- MRPL11 (mitochondrial ribosomal protein L11)
- POLR1C (RNA polymerase I and III subunit C)
- RPA3 (replication protein A3)
- RPS14 (ribosomal protein S14)
- NR2C2AP (nuclear receptor 2C2 associated protein)
- STOML2 (stomatin like 2)
- TTC4 (tetratricopeptide repeat domain 4)
- NUP37 (nucleoporin 37)
- SNRPE (small nuclear ribonucleoprotein polypeptide E)
- RAE1 (ribonucleic acid export 1)
- NGDN (neuroguidin)
- MRPL20 (mitochondrial ribosomal protein L20)
- TRMT10C (tRNA methyltransferase 10C, mitochondrial RNase P subunit)
- EMG1 (EMG1 N1-specific pseudouridine methyltransferase)
- RPF1 (ribosome production factor 1 homolog)
- MRPL21 (mitochondrial ribosomal protein L21)
- MRPL46 (mitochondrial ribosomal protein L46)
- PPIH (peptidylprolyl isomerase H)
- MRTO4 (MRT4 homolog, ribosome maturation factor)
- DDX56 (DEAD-box helicase 56)
- MRM2 (mitochondrial rRNA methyltransferase 2)
- PA2G4 (proliferation-associated 2G4)
- MRPL52 (mitochondrial ribosomal protein L52)
- SSBP1 (single stranded DNA binding protein 1)
- MRPS17 (mitochondrial ribosomal protein S17)
- RFC2 (replication factor C subunit 2)
- DDX47 (DEAD-box helicase 47)
- NUP88 (nucleoporin 88)
- POLR1H (RNA polymerase I subunit H)
- BRIX1 (biogenesis of ribosomes BRX1)
- IMP4 (IMP U3 small nucleolar ribonucleoprotein 4)
- MRPS18B (mitochondrial ribosomal protein S18B)
- MRPL27 (mitochondrial ribosomal protein L27)
- EMC8 (ER membrane protein complex subunit 8)
- MRPL51 (mitochondrial ribosomal protein L51)
- LYAR (Ly1 antibody reactive)
- GRPEL1 (GrpE like 1, mitochondrial)
- PSMA7 (proteasome 20S subunit alpha 7)
- LRR1 (leucine rich repeat protein 1)
- DRG1 (developmentally regulated GTP binding protein 1)
- YARS2 (tyrosyl-tRNA synthetase 2)
- TIMM10 (translocase of inner mitochondrial membrane 10)
- NOP16 (NOP16 nucleolar protein)
- COA4 (cytochrome c oxidase assembly factor 4 homolog)
- RPUSD2 (RNA pseudouridine synthase domain containing 2)
- SNRPF (small nuclear ribonucleoprotein polypeptide F)
- MRM3 (mitochondrial rRNA methyltransferase 3)
- KARS1 (lysyl-tRNA synthetase 1)
- TRMT112 (tRNA methyltransferase activator subunit 11-2)
- UMPS (uridine monophosphate synthetase)
- NIP7 (nucleolar pre-rRNA processing protein NIP7)
- SNRPD2 (small nuclear ribonucleoprotein D2 polypeptide)
- GPN1 (GPN-loop GTPase 1)
- PNO1 (partner of NOB1 homolog)
- MRPS7 (mitochondrial ribosomal protein S7)
- UQCC5 (ubiquinol-cytochrome c reductase complex assembly factor 5)
- POLR3K (RNA polymerase III subunit K)
- MRPL58 (mitochondrial ribosomal protein L58)
- WDR77 (WD repeat domain 77)
- PWP1 (PWP1 homolog, endonuclein)
- IMP3 (IMP U3 small nucleolar ribonucleoprotein 3)
- TIMM8A (translocase of inner mitochondrial membrane 8A)
- TOE1 (target of EGR1, exonuclease)
- METTL1 (methyltransferase 1, tRNA methylguanosine)
- RPS27A (ribosomal protein S27a)
- PRPF4 (pre-mRNA splicing tri-snRNP complex factor PRPF4)
- GEMIN7 (gem nuclear organelle associated protein 7)
- MRPL16 (mitochondrial ribosomal protein L16)
- EIF2B1 (eukaryotic translation initiation factor 2B subunit alpha)
- MRPL14 (mitochondrial ribosomal protein L14)
- CNOT9 (CCR4-NOT transcription complex subunit 9)
- EXOSC1 (exosome component 1)
- MRPL36 (mitochondrial ribosomal protein L36)
- TOMM5 (translocase of outer mitochondrial membrane 5)
- MRPS12 (mitochondrial ribosomal protein S12)
